Set: GOBP_NEGATIVE_REGULATION_OF_AMYLOID_PRECURSOR_PROTEIN_CATABOLIC_PROCESS
Species: Homo sapiens
Database: MSigDB 2026.2.Hs, GO biological process
Description: negative regulation of amyloid precursor protein catabolic process
Exact source: GO:1902992

Members (36):
- MIR29B1 (microRNA 29b-1)
- MIR186 (microRNA 186)
- MIR153-1 (microRNA 153-1)
- MIR455 (microRNA 455)
- RTN2 (reticulon 2)
- RTN3 (reticulon 3)
- MIR361 (microRNA 361)
- HAP1 (huntingtin associated protein 1)
- ROCK1 (Rho associated coiled-coil containing protein kinase 1)
- PIN1 (peptidylprolyl cis/trans isomerase, NIMA-interacting 1)
- CLU (clusterin)
- PRNP (prion protein (Kanno blood group))
- ABCA7 (ATP binding cassette subfamily A member 7)
- CHRNA7 (cholinergic receptor nicotinic alpha 7 subunit)
- MIR103A1 (microRNA 103a-1)
- RTN4 (reticulon 4)
- MIR339 (microRNA 339)
- BIN1 (bridging integrator 1)
- MIR29A (microRNA 29a)
- MIR107 (microRNA 107)
- MIR29C (microRNA 29c)
- IGF1 (insulin like growth factor 1)
- APOE (apolipoprotein E)
- MIR15B (microRNA 15b)
- MIR298 (microRNA 298)
- NTRK2 (neurotrophic receptor tyrosine kinase 2)
- MIR16-1 (microRNA 16-1)
- GGA3 (golgi associated, gamma adaptin ear containing, ARF binding protein 3)
- RTN1 (reticulon 1)
- ADAM10 (ADAM metallopeptidase domain 10)
- GDPD5 (glycerophosphodiester phosphodiesterase domain containing 5)
- SORL1 (sortilin related receptor 1)
- MIR24-1 (microRNA 24-1)
- APP (amyloid beta precursor protein)
- FLOT2 (flotillin 2)
- MIR15A (microRNA 15a)
